Organism: Bos taurus
Source: Gene Ontology annotations
Aspect: cellular component
Evidence codes: IBA biological aspect of ancestor; IEA electronic annotation; ISS sequence or structural similarity

Genes annotated directly (5):
- VPS54: part of, IEA
- VPS53: part of, IEA; IBA
- EIPR1: colocalizes with, IEA
- VPS52: part of, IBA; IEA
- VPS51: part of, ISS; IBA; IEA

GO term: GARP complex
A quatrefoil tethering complex required for retrograde traffic from the early endosome back to the late Golgi and biogenesis of cytoplasmic vesicles.
Identifier: GO:0000938
Synonyms: Golgi associated retrograde protein complex; VFT tethering complex; Vps fifty three tethering complex
Parent terms: is a vesicle tethering complex; part of Golgi apparatus; part of cytoplasmic vesicle
